Organism: Homo sapiens
Source: Enrichr library Jensen COMPARTMENTS
Set type: proteins located in a subcellular compartment
Resource: http://compartments.jensenlab.org/

Genes (22):
- POLR2A (RNA polymerase II subunit A)
- IPO13 (importin 13)
- POLR2B (RNA polymerase II subunit B)
- CFAP20 (cilia and flagella associated protein 20)
- DRAP1 (DR1 associated protein 1)
- XPO1 (exportin 1)
- H2AC20 (H2A clustered histone 20)
- GTF2B (general transcription factor IIB)
- MED29 (mediator complex subunit 29)
- KRT6B (keratin 6B)
- MED10 (mediator complex subunit 10)
- SMARCA2 (SWI/SNF related BAF chromatin remodeling complex subunit ATPase 2)
- TBP (TATA-box binding protein)
- SMARCA1 (SNF2 related chromatin remodeling ATPase 1)
- MED7 (mediator complex subunit 7)
- H2AC18 (H2A clustered histone 18)
- TAF1 (TATA-box binding protein associated factor 1)
- H2BC21 (H2B clustered histone 21)
- RUNX1 (RUNX family transcription factor 1)
- BTAF1 (B-TFIID TATA-box binding protein associated factor 1)
- MED27 (mediator complex subunit 27)
- TERF1 (telomeric repeat binding factor 1)

Gene list: Negative cofactor 2 complex
